Organism: Gallus gallus
Source: Gene Ontology annotations
Aspect: biological process
Evidence codes: IEA electronic annotation

Genes annotated directly (1):
- A0A8V1AAU9: involved in, IEA

GO term: glycyl-tRNA aminoacylation
The process of coupling glycine to glycyl-tRNA, catalyzed by glycyl-tRNA synthetase. The glycyll-tRNA synthetase is a class-II synthetase. The activated amino acid is transferred to the 3'-OH group of a glycine-accepting tRNA.
Identifier: GO:0006426
Parent terms: is a tRNA aminoacylation for protein translation
Child terms with annotated genes: mitochondrial glycyl-tRNA aminoacylation (1)
